ZNF433 (zinc finger protein 433)
Homo sapiens, ChEA3 tissue library, breast

Content: genes co-expressed with the factor in samples of this tissue

Co-expressed genes (300):
ZNF627, ZNF254, ZNF845, SYDE2, APPBP2, RPS6KB1, TRIM37, ZNF572, ZNF443, DCP2, RNF139, ZNF12, ZNF14, TBC1D30, CSDE1, HIPK1, PSMD6, TLK2, ZNF217, EPB41L5, SLC35A1, SIKE1, DHX40, PPM1D, BCAS2,
SYTL2, USP32, NRAS, ZNF823, ZNF761, ZNF730, ZFP1, SLC9A2, ZNF782, NCOA3, ZNF564, MED13, SPTSSB, INTS2, BATF, RP3-382I10.7, HEATR6, HENMT1, CEP15, RP11-475E11.2, ZNF799, CCDC170, BRWD1, TOP2B, PLEKHF2,
DMRTA1, HMGN1, CFAP206, TRPM7, ZNF75D, TUBD1, RBAK, FAM106DP, CIPC, SAMD15, SPICE1, CHD6, CDYL2, TBK1, SPOPL, ZNF678, DDX43, BRIP1, ZNF624, BRAP, MREG, DNAJC22, TPTE, NRBP1, DDX6,
ZNF410, USP3, ZNF138, MOAP1, CLTC, ATMIN, TRIQK, KDM5B, MB21D2, PRELID3B, NMD3, PRMT6, KICS2, WDR20, SPPL2A, GNA13, EAPP, RMDN1, ATXN7, THOC7, RALGAPA1, NELFCD, BAGE2, PAWR, INPP4B,
MON2, COIL, ZNF140, ADAMTS19, PPP1R15B, PLCB1, RP11-166B14.1, ZMYM5, ATP9A, C2orf15, MYO5C, AP4B1, MAP10, RMND5A, FUT9, GPHRB, GPD1L, TAF11, BCAS3, SLC38A1, TAF7, LRRC37A16P, TDRKH, SMG8, PPP6R3,
ATAD2B, TATDN1, VSIG10, FAM120AOS, DCDC2, DCAF4, NBEA, NRCAM, UBE4A, DMXL2, STRBP, SNRPGP4, RAB22A, ZMYM2, HTR1E, RAD51C, PSPC1, SMARCD2, AC019129.1, TOGARAM1, ABAT, AP4E1, SIX4, RP11-382A20.3, ZFP62,
KRT18, GRHL2, RP11-192M23.1, FTSJ3, ZKSCAN5, MED6, SNX4, PARD6B, NBN, B3GALNT1, ZDHHC20, TSGA10, EXOC6, PFDN4, CCDC47, RP11-45H22.1, COG3, GSTZ1, SLC7A2, GAPVD1, ZNF625-ZNF20, DPY19L4, TYW2, ZNF681, FOXA1,
EIF4B, TMEM150C, DCLRE1B, SGCG, ZFP90, RMND1, DPRXP1, TIMM9P2, ARHGAP12, STYX, PABPC1P3, TRIM33, PAPOLA, CAND1, GPHRA, RAB39B, HECTD1, AC006499.2, RANBP17, PHLPP2, ISOC1, NSMCE2, COX7A2P2, ZNF525, ZSWIM5,
LYSET, ZNF816, THOC2, ZNF287, ZBTB26, DTD2, SHCBP1L, AC125232.1, WWOX, VMP1, KMT5B, ZNF682, PPP4R1L, SKA2, SMIM14, MYL12B, DTNA, PDS5B, KLHL28, TUBA5P, EEIG2, PDIK1L, TRMT2B, LNX2, RP11-556O9.4,
NOL11, LXN, PPP4R3A, LEO1, UBL3, CYB561D1, LRRC1, FREM2, PRPF3, MAP3K2, CRNKL1, GABPB1, MIER3, PHTF1, GPR160, CIART, SACK1B, RPL7AP26, AK7, SENP8, RP5-1049G16.4, ZNF808, RPL30, PPM1H, HNRNPH2,
TATDN2P3, ZC3H14, GYG1, PCDHA11, SETD3, DICER1, SYNJ2BP, PABPC1P2, RP11-288H12.3, DCPH1, ZNF28, ZNF84, E2F6, POLR3C, MPZL3, AP1G1, BAMBI, OSR2, PSMC6, LEMD3, PPP1R3D, ALDH5A1, TMED8, DCAF13, SMG1P5,
DPM1, GID8, IREB2, UBE2Q2P1, ZMYND11, RP11-214J9.1, MSX2, SOCS4, DIABLO, CCSER1, ATP2B1, NCAM2, CSTF1, OR8D1, TACO1, ARID2, BZW1P2, MSI2, GCH1, RPL12P34, RP11-256K7.1, PRICKLE2, TDG, MTMR4, H3-3B
